Gene set: KEGG_MEDICUS_REFERENCE_ATYPICAL_CADHERIN_INTERACTION_CDH23
Species: Homo sapiens
Database: MSigDB 2026.2.Hs, KEGG MEDICUS pathways
Description: Pathway Definition from KEGG: PCDH15 == CDH23 -> (USH1C,USH1G) -> (MYO7A,MYO1C). Atypical cadherin interaction, CDH23. Pathway ID: N02007. Pathway type: Reference. Pathway class: nt06549 Cadherin signaling.
Exact source: N02007

Members (6):
USH1G, PCDH15, USH1C, MYO1C, CDH23, MYO7A
